# regulation of Ras protein signal transduction

Organism: Xenopus tropicalis
Source: Gene Ontology annotations
Aspect: biological process
Evidence codes: IBA biological aspect of ancestor; ISS sequence or structural similarity

Any process that modulates the frequency, rate or extent of Ras protein signal transduction.

Genes annotated directly (3):
- flcn (folliculin): acts upstream of or within, ISS
- rabl3 (RAB, member of RAS oncogene family-like 3): acts upstream of or within, ISS
- syde2 (synapse defective 1, Rho GTPase, homolog 2): involved in, IBA

Further genes annotated to more specific terms (12):
- lztr1 (leucine zipper like post translational regulator 1)
- rasa2 (RAS p21 protein activator 2)
- rasa3 (RAS p21 protein activator 3)
- rasa4 (RAS p21 protein activator 4)
- rasal1 (RAS protein activator like 1 (GAP1 like))
- spry1 (sprouty RTK signaling antagonist 1)
- spry2 (sprouty RTK signaling antagonist 2)
- spry3 (sprouty RTK signaling antagonist 3)
- spry4 (sprouty RTK signaling antagonist 4)
- stambp (STAM binding protein)
- syngap1 (synaptic Ras GTPase activating protein 1)
- whr1 (winged helix repair factor 1)

Identifier: GO:0046578
Parent terms: is a regulation of small GTPase mediated signal transduction
Regulates: regulates Ras protein signal transduction
Child terms with annotated genes: positive regulation of Ras protein signal transduction (1); negative regulation of Ras protein signal transduction (11)
